GO term: GMP kinase activity
Species: Candida tropicalis MYA-3404
Database: Gene Ontology annotations
Description: Catalysis of the reaction: ATP + GMP = ADP + GDP.
Identifier: GO:0004385
Parent terms: is a nucleoside monophosphate kinase activity
Aspect: molecular function
Evidence codes: IEA electronic annotation

Genes annotated directly (1):
- GUK1 (guanylate kinase): enables, IEA
